# pyruvate transmembrane transporter activity

Organism: Xenopus tropicalis
Source: Gene Ontology annotations
Aspect: molecular function
Evidence codes: IBA biological aspect of ancestor

Enables the transfer of pyruvate, 2-oxopropanoate, from one side of a membrane to the other.

Genes annotated directly (1):
- mpc1 (mitochondrial pyruvate carrier 1): enables, IBA

Identifier: GO:0050833
Parent terms: is a monocarboxylic acid transmembrane transporter activity
